GO0007200 phospholipase c activating g protein coupled receptor signaling pathway
Rattus norvegicus, miEAA, miRWalk GO mature

microRNAs (1):
- rno-miR-290
